# Zidovudine

Organism: Homo sapiens
Source: Harmonizome dataset DrugBank Drug Targets
Set type: drug
Association: protein-drug associations by manual literature curation
Measurement: association by literature curation

A pyrimidine 2',3'-dideoxyribonucleoside compound having a 3'-azido substituent and thymine as the nucleobase. (Chemical Entities of Biological Interest Ontology, CHEBI_10110)

Genes (19):
ABCB1, ABCC4, ABCC5, ABCG2, ALB, CYP2A6, CYP2C19, CYP2C8, CYP2C9, SLC22A11, SLC22A2, SLC22A6, SLC22A7, SLC22A8, SLC28A1, SLC29A2, TERT, TK1, UGT2B7

Link: http://www.drugbank.ca/drugs/DB00495
